BPIFB1 (Homo sapiens): relations recorded in curated interaction databases

BPIFB1 interacts with ARHGAP12 (IntAct/BioGRID) [PMID 28514442]; CDKAL1 (IntAct/BioGRID) [PMID 28514442, 33961781]; CLCN2 (BioGRID) [PMID 33961781]; CLK1 (IntAct/BioGRID) [PMID 32707033]; CYP3A43 (BioGRID) [PMID 33961781]; DDX31 (IntAct/BioGRID) [PMID 28514442, 33961781]; EBF2 (BioGRID) [PMID 33961781]; EGFL8 (BioGRID) [PMID 33961781]; ERO1A (BioGRID) [PMID 33961781]; ESR2 (BioGRID) [PMID 29509190]; FCN1 (BioGRID) [PMID 33961781]; FNDC5 (BioGRID) [PMID 33961781]; FOXN3 (BioGRID) [PMID 33961781]; GJB5 (BioGRID) [PMID 33961781]; GNG8 (BioGRID) [PMID 33961781]; GSK3B (IntAct/BioGRID) [PMID 30824926]; HBM (IntAct/BioGRID) [PMID 28514442, 33961781]; HTN3 (BioGRID) [PMID 26544073]; ITLN2 (BioGRID) [PMID 33961781]; KLK10 (BioGRID) [PMID 33961781]; LRRC8E (BioGRID) [PMID 33961781]; MAGEB4 (BioGRID) [PMID 33961781]; MLLT1 (IntAct/BioGRID) [PMID 28514442, 33961781]; MLLT3 (IntAct/BioGRID) [PMID 28514442, 33961781]; MTMR14 (BioGRID) [PMID 27432908].
BPIFB1 interacts with NHLRC2 (BioGRID) [PMID 31594818]; NOX4 (BioGRID) [PMID 33961781]; OR13C3 (BioGRID) [PMID 33961781]; PCK2 (IntAct/BioGRID) [PMID 28514442, 33961781]; PHB1 (BioGRID) [PMID 30886235]; PIK3CA (IntAct/BioGRID) [PMID 34591612]; PMEPA1 (BioGRID) [PMID 33961781]; PPCS (BioGRID) [PMID 33961781]; PTPN14 (BioGRID) [PMID 27432908]; PTPN21 (BioGRID) [PMID 27432908]; RASL11B (BioGRID) [PMID 33961781]; RIBC1 (BioGRID) [PMID 33961781]; SFXN4 (BioGRID) [PMID 33961781]; SLITRK2 (BioGRID) [PMID 33961781]; SNF8 (BioGRID) [PMID 33961781]; SNX27 (IntAct/BioGRID) [PMID 28514442, 33961781]; SPNS3 (BioGRID) [PMID 33961781]; TET2 (BioGRID) [PMID 29735542]; TIMM50 (IntAct/BioGRID) [PMID 28514442]; TMEM176B (BioGRID) [PMID 33961781]; TMEM237 (IntAct/BioGRID) [PMID 26186194, 28514442, 33961781]; TRIM41 (BioGRID) [PMID 33961781]; TWF1 (BioGRID) [PMID 33961781]; USB1 (BioGRID) [PMID 33961781]; ZCCHC17 (IntAct/BioGRID) [PMID 28514442, 33961781].
BPIFB1 interacts with ZMYND8 (BioGRID) [PMID 31753913].